# Hepatic Ischemia-Reperfusion Injury

Organism: Homo sapiens
Source: miEAA, HMDD precursor

microRNAs (2):
hsa-mir-126 hsa-mir-494
